GO0018107 peptidyl threonine phosphorylation
Homo sapiens, miEAA, miRWalk GO mature

microRNAs (111):
hsa-let-7a-5p hsa-let-7c hsa-let-7c-5p hsa-let-7d-5p hsa-miR-1-3p hsa-miR-100-5p hsa-miR-101-3p hsa-miR-103a-3p hsa-miR-106a-5p hsa-miR-10a-5p hsa-miR-122-5p hsa-miR-124-3p hsa-miR-125a-5p hsa-miR-125b-5p hsa-miR-128-3p hsa-miR-130a-3p hsa-miR-130b-3p hsa-miR-136-5p hsa-miR-140-3p hsa-miR-140-5p hsa-miR-142-3p hsa-miR-143-3p hsa-miR-144-3p hsa-miR-148a-3p hsa-miR-149-5p
hsa-miR-153-3p hsa-miR-155-5p hsa-miR-15a-5p hsa-miR-15b-5p hsa-miR-16-5p hsa-miR-17-5p hsa-miR-181a-5p hsa-miR-181b-5p hsa-miR-181c-5p hsa-miR-181d-5p hsa-miR-182-5p hsa-miR-183-5p hsa-miR-185-5p hsa-miR-186-5p hsa-miR-18a-3p hsa-miR-18a-5p hsa-miR-192-5p hsa-miR-193b-3p hsa-miR-195-5p hsa-miR-196b-5p hsa-miR-197-3p hsa-miR-199b-5p hsa-miR-19a-3p hsa-miR-19b-3p hsa-miR-200b-3p
hsa-miR-200c-3p hsa-miR-204-5p hsa-miR-205-5p hsa-miR-20a-5p hsa-miR-20b-5p hsa-miR-21-5p hsa-miR-210-3p hsa-miR-214-3p hsa-miR-215-5p hsa-miR-222-3p hsa-miR-23a-3p hsa-miR-24-2-5p hsa-miR-24-3p hsa-miR-26a-5p hsa-miR-26b-5p hsa-miR-27a-3p hsa-miR-296-3p hsa-miR-296-5p hsa-miR-29a-3p hsa-miR-29b-3p hsa-miR-29c-3p hsa-miR-301a-3p hsa-miR-302b-3p hsa-miR-3200-3p hsa-miR-324-3p
hsa-miR-324-5p hsa-miR-331-3p hsa-miR-335-5p hsa-miR-33a-5p hsa-miR-34a-5p hsa-miR-34b-3p hsa-miR-34b-5p hsa-miR-34c-5p hsa-miR-365a-3p hsa-miR-372-3p hsa-miR-375-3p hsa-miR-421 hsa-miR-423-5p hsa-miR-424-5p hsa-miR-429 hsa-miR-449a hsa-miR-451a hsa-miR-455-3p hsa-miR-484 hsa-miR-503-5p hsa-miR-505-5p hsa-miR-532-3p hsa-miR-590-5p hsa-miR-615-3p hsa-miR-630
hsa-miR-7-5p hsa-miR-744-5p hsa-miR-760 hsa-miR-877-5p hsa-miR-92a-3p hsa-miR-92b-3p hsa-miR-93-5p hsa-miR-96-5p hsa-miR-98-5p hsa-miR-99a-5p hsa-miR-99b-5p
